GO0060070 canonical wnt receptor signaling pathway
Mus musculus, miEAA, miRWalk GO mature

microRNAs (48):
mmu-let-7b-5p mmu-let-7c-5p mmu-miR-122-5p mmu-miR-124-3p mmu-miR-125b-5p mmu-miR-133a-3p mmu-miR-149-5p mmu-miR-15a-5p mmu-miR-16-5p mmu-miR-17-5p mmu-miR-181a-5p mmu-miR-184-3p mmu-miR-18a-5p mmu-miR-194-5p mmu-miR-195a-5p mmu-miR-19b-3p mmu-miR-1a-3p mmu-miR-200a-3p mmu-miR-205-5p mmu-miR-20a-5p mmu-miR-210-3p mmu-miR-214-3p mmu-miR-216a-5p mmu-miR-217-5p mmu-miR-21a-5p
mmu-miR-223-3p mmu-miR-26a-5p mmu-miR-26b-5p mmu-miR-297a-5p mmu-miR-301b-3p mmu-miR-30e-5p mmu-miR-31-5p mmu-miR-324-3p mmu-miR-324-5p mmu-miR-326-3p mmu-miR-340-5p mmu-miR-34b-5p mmu-miR-362-5p mmu-miR-425-5p mmu-miR-449a-5p mmu-miR-451a mmu-miR-466h-5p mmu-miR-486a-5p mmu-miR-541-5p mmu-miR-709 mmu-miR-758-3p mmu-miR-7b-5p mmu-miR-9-5p
